Transcription factor: ZKSCAN1 (zinc finger with KRAB and SCAN domains 1)
Species: Homo sapiens
Database: TransmiR v3, literature

Repressed microRNAs (1):
- hsa-mir-185: SGC7901, ChIP, Luciferase reporter assay; PMID 30126848
